Organism: Schizosaccharomyces pombe
Source: PomBase single-locus phenotype annotations

Genes whose perturbation gives this phenotype (2):
- clr4 (histone lysine H3-K9 methyltransferase (Suv39) Clr4): clr4delta (deletion, transcript expression level) PMID:27984744
- klf1 (DNA-binding transcription factor, zf-fungal binuclear cluster type Klf1): klf1delta (deletion, transcript expression level) PMID:24167631

Phenotype: abnormal negative regulation of transcription during G0
A transcription regulation phenotype in which any process of negative regulation of transcription is abnormal during G0 phase.
Identifier: FYPO:0004276
Synonyms: abnormal down regulation of transcription, DNA-dependent, during G0; abnormal down-regulation of transcription, DNA-dependent, during G0; abnormal downregulation of transcription, DNA-dependent, during G0; abnormal negative regulation of cellular transcription, DNA-dependent, during G0; abnormal negative regulation of transcription during cell quiescence; abnormal negative regulation of transcription during quiescence
Parent terms: is a transcription regulation phenotype
